# GO0032211 negative regulation of telomere maintenance via telomerase

Organism: Mus musculus
Source: miEAA, miRWalk GO mature

microRNAs (3):
- mmu-miR-124-3p
- mmu-miR-149-5p
- mmu-miR-24-3p
